ZNF654
Homo sapiens, miEAA, miRTarBase mature

microRNAs (16):
- hsa-miR-1252-3p
- hsa-miR-513c-3p
- hsa-miR-101-3p
- hsa-miR-3606-3p
- hsa-miR-186-5p
- hsa-miR-153-5p
- hsa-miR-3613-3p
- hsa-miR-4282
- hsa-miR-4635
- hsa-miR-335-5p
- hsa-miR-3133
- hsa-miR-203a-3p
- hsa-miR-526b-5p
- hsa-miR-513a-3p
- hsa-miR-6759-3p
- hsa-miR-578
